CCND2 (cyclin D2) (part 2 of 3)
Homo sapiens, GTRD 20.06

Method: at least one ChIP-seq meta-cluster of the factor in the promoter, -1000 to +100 bp from the transcription start site

Bound genes, continued:
ENSG00000267261, ENSG00000267268, ENSG00000267314, ENSG00000267416, ENSG00000267552, ENSG00000267581, ENSG00000267676, ENSG00000267699, ENSG00000267740, ENSG00000267751, ENSG00000267858, ENSG00000268061, ENSG00000268163, ENSG00000268266, ENSG00000268364, ENSG00000268455, ENSG00000268643, ENSG00000268790, ENSG00000268870, ENSG00000269038, ENSG00000269107, ENSG00000269514, ENSG00000269755, ENSG00000269859, ENSG00000269921,
ENSG00000270024, ENSG00000270136, ENSG00000270149, ENSG00000270177, ENSG00000270344, ENSG00000270982, ENSG00000271040, ENSG00000271099, ENSG00000271138, ENSG00000271200, ENSG00000271361, ENSG00000271380, ENSG00000271538, ENSG00000271727, ENSG00000271888, ENSG00000271991, ENSG00000272086, ENSG00000272172, ENSG00000272205, ENSG00000272269, ENSG00000272282, ENSG00000272410, ENSG00000272502, ENSG00000272524, ENSG00000272556,
ENSG00000272617, ENSG00000272645, ENSG00000272662, ENSG00000272663, ENSG00000272693, ENSG00000272721, ENSG00000272752, ENSG00000272772, ENSG00000272822, ENSG00000272869, ENSG00000272888, ENSG00000272916, ENSG00000272921, ENSG00000272931, ENSG00000272969, ENSG00000273015, ENSG00000273106, ENSG00000273189, ENSG00000273269, ENSG00000273297, ENSG00000273345, ENSG00000273432, ENSG00000273472, ENSG00000273654, ENSG00000273998,
ENSG00000274114, ENSG00000274245, ENSG00000274259, ENSG00000274430, ENSG00000274605, ENSG00000274760, ENSG00000275069, ENSG00000275198, ENSG00000275294, ENSG00000275646, ENSG00000275674, ENSG00000276087, ENSG00000276556, ENSG00000276784, ENSG00000276805, ENSG00000277108, ENSG00000277142, ENSG00000277511, ENSG00000277602, ENSG00000277830, ENSG00000278013, ENSG00000278050, ENSG00000278077, ENSG00000278144, ENSG00000278773,
ENSG00000278922, ENSG00000279048, ENSG00000279189, ENSG00000279198, ENSG00000279257, ENSG00000279259, ENSG00000279283, ENSG00000279329, ENSG00000279407, ENSG00000279430, ENSG00000279539, ENSG00000279602, ENSG00000279605, ENSG00000279613, ENSG00000279691, ENSG00000279742, ENSG00000279752, ENSG00000279753, ENSG00000279799, ENSG00000279840, ENSG00000279865, ENSG00000279879, ENSG00000279886, ENSG00000280014, ENSG00000280177,
ENSG00000280303, ENSG00000280326, ENSG00000280331, ENSG00000280426, ENSG00000280440, ENSG00000280530, ENSG00000280649, ENSG00000280671, ENSG00000280734, ENSG00000280987, ENSG00000281010, ENSG00000281311, ENSG00000281348, ENSG00000282278, ENSG00000282381, ENSG00000282827, ENSG00000282840, ENSG00000282870, ENSG00000282996, ENSG00000283138, ENSG00000283143, ENSG00000283189, ENSG00000283201, ENSG00000283208, ENSG00000283352,
ENSG00000283411, ENSG00000283515, ENSG00000283563, ENSG00000283580, ENSG00000283590, ENTPD1-AS1, ENTPD6, ENTPD7, ENTR1, ENTREP3, EOGT, EOLA2, EOLA2-DT, EP300, EP400, EP400P1, EPB41L1, EPB41L5, EPC1, EPC1-AS1, EPC2, EPG5, EPHA3, EPHX1, EPM2A,
EPM2A-DT, EPN1, EPN2, EPS15, EPS8, EPS8L1, ERAP1, ERBB3, ERC1, ERCC1, ERCC2, ERCC5, ERCC6, ERCC6L2, ERCC6L2-AS1, ERCC8, ERF, ERGIC2, ERH, ERI1, ERICH1, ERICH3, ERICH6, ERICH6-AS1, ERMAP,
ERMARD, ERMP1, ERP29, ERP44, ERRFI1, ERV3-1, ERVK3-1, ESF1, ESRP2, ESRRA, ESYT1, ETFA, ETFRF1, ETNK1, ETNK1-DT, ETS1, ETV6, EVC2, EVI2A, EVL, EXD1, EXD3, EXOC1, EXOC3, EXOC4,
EXOC5, EXOC7, EXOC8, EXOG, EXOSC3, EXOSC4, EXOSC5, EXOSC6, EXOSC9, EXT1, EXT2, EYA3, EZH2, EZR, F11R, F3, FAAH, FAAP100, FAAP20, FAAP24, FABP5, FABP5P3, FADS1, FADS2, FAF2,
FAHD1, FAHD2A, FALEC, FAM110A, FAM111A, FAM117A, FAM120B, FAM131B-AS2, FAM131C, FAM133GP, FAM13A, FAM13B, FAM151B, FAM151B-DT, FAM162A, FAM167A, FAM171A1, FAM171A2, FAM171B, FAM174A, FAM174A-DT, FAM174B, FAM174C, FAM187A, FAM199X,
FAM204A, FAM20B, FAM216A, FAM217B, FAM21EP, FAM227A, FAM227B, FAM228B, FAM229B, FAM234A, FAM241B, FAM3C, FAM47E, FAM66B, FAM66C, FAM76B, FAM78B, FAM86C1P, FAM86DP, FAM86FP, FAM86GP, FAM86JP, FAM86KP, FAM89B, FAM91A1,
FANCA, FANCB, FANCD2, FANCE, FANCM, FARP1, FARP2, FARSA, FARSB, FASN, FASTK, FASTKD2, FASTKD5, FAT1, FAU, FBF1, FBXL12, FBXL13, FBXL14, FBXL17, FBXL18, FBXL20, FBXL3, FBXL7, FBXL8,
FBXL9P, FBXO10, FBXO11, FBXO15, FBXO16, FBXO2, FBXO21, FBXO24, FBXO25, FBXO28, FBXO3, FBXO30, FBXO38, FBXO4, FBXO41, FBXO42, FBXO43, FBXO45, FBXO46, FBXO5, FBXW11, FBXW5, FBXW7, FBXW9, FCF1,
FCHO1, FCHSD1, FDX2, FECH, FEM1A, FEN1, FEZ2, FGD2, FGD4, FGD5-AS1, FGF7, FGFR1OP2, FGGY, FHIP1B, FHIP2B, FHL1P1, FHOD1, FIBP, FIG4, FIP1L1, FIRRE, FIRRM, FIS1, FIZ1, FJX1,
FKBP11, FKBP14, FKBP3, FKBP4, FKBP5, FKBP7, FKBP8, FKBP9, FKBPL, FLAD1, FLCN, FLI1, FLII, FLJ38576, FLNA, FLNC-AS1, FLT3LG, FLVCR1, FLVCR1-DT, FLYWCH1, FMC1, FMC1-LUC7L2, FMNL3, FN3KRP, FNBP4,
FNDC3A, FNDC3B, FNIP2, FNTB, FOS, FOSL1, FOXA3, FOXJ1, FOXJ2, FOXK1, FOXK2, FOXO3, FOXP2, FOXRED1, FOXRED2, FPGS, FPGT, FPGT-TNNI3K, FRA10AC1, FRAT2, FRG1, FRG1-DT, FRG1BP, FRG1HP, FRMD5,
FRMD8, FRS3, FSAF1, FSIP1, FSIP2, FTL, FTSJ1, FTSJ3, FXN, FXR1, FXYD5, FYRD1, FZD1, FZD7, FZD8, FZR1, G6PC3, G6PD, GAA, GABARAPL1, GABPB1, GABPB2, GAD1, GADD45A, GADD45B,
GALE, GALK2, GALM, GALNS, GALNT11, GALNT14, GALNT3, GALNT4, GALT, GAMT, GAN, GANAB, GANC, GAPDH, GAR1, GAR1-DT, GARIN5A, GAS2, GAS2L1, GAS5, GATAD1, GATB, GATD1, GATD1-DT, GATM,
GBA1, GBA1LP, GBF1, GCC2, GCDH, GCLC, GCLM, GCN1, GCSAM, GDAP2, GDE1, GDF5, GDF9, GDI1, GEMIN2, GEMIN4, GEMIN5, GEMIN6, GEMIN8, GFI1, GFI1B, GFM1, GFM2, GFOD2, GFPT1,
GFUS, GGA1, GGA2, GGACT, GGCX, GGH, GGPS1, GGT1, GHDC, GIHCG, GIN1, GINM1, GINS3, GINS4, GIT1, GK5, GLB1, GLCCI1, GLG1, GLI1, GLI4, GLIPR2, GLMN, GLO1, GLRX5,
GLUD1, GLUD1P2, GLUD1P3, GMEB1, GMEB2, GMFB, GMNN, GMPPA, GMPPB, GNAI2, GNAI3, GNAS, GNAS-AS1, GNB1L, GNB2, GNG2, GNG7, GNL3, GNL3L, GNPAT, GNPTAB, GNRHR2, GOLGA1, GOLGA2, GOLGA3,
GOLGA4, GOLGA5, GOLGA7, GOLGA8A, GOLGA8B, GOLGB1, GOLIM4, GOLM1, GOLPH3, GOLT1B, GORASP1, GOSR1, GOSR2, GOT1, GOT1-DT, GPAA1, GPAM, GPAT4, GPATCH2L, GPBP1L1, GPC4, GPHN, GPHRA, GPI, GPN1,
GPN2, GPN3, GPR107, GPR108, GPR137, GPR17, GPR171, GPR176, GPR176-DT, GPR180, GPR84, GPRC5D, GPS1, GPSM3, GPT2, GRAMD2B, GRB2, GRHL3, GRIK4, GRINA, GRK3, GRK3-AS1, GRK5, GRK6, GRN,
GRSF1, GRWD1, GSDMD, GSK3A, GSK3B, GSK3B-DT, GSPT2, GSR, GSTCD, GSTK1, GSTO2, GSTP1, GTF2A1, GTF2A1-AS1, GTF2A2, GTF2B, GTF2E2, GTF2F2, GTF2H3, GTF2H5, GTF2IP12, GTF2IRD1P1, GTF3A, GTF3C2, GTF3C2-AS2,
GTF3C3, GTF3C6, GTPBP3, GTPBP4, GTPBP6, GTPBP8, GUCD1, GUCY1A1, GUCY1B1, GUF1, GUK1, GUSB, GUSBP1, GUSBP11, GUSBP5, GXYLT1, GYG1, GYS1, H1-10, H1-2, H1-3, H1-4, H2AC10P, H2AC11, H2AC15,
H2AC16, H2AC17, H2AC20, H2AC25, H2AJ, H2AL3, H2AX, H2AZ1, H2BC10, H2BC11, H2BC14, H2BC15, H2BC16P, H2BC17, H2BC18, H2BC21, H2BC26, H2BC9, H3-3B, H3C1, H3C10, H3C12, H3C13, H4C12, H4C16,
H4C2, H4C4, H4C5, H4C8, H6PD, HACD2, HACE1, HAGH, HAPSTR1, HARS1, HARS2, HAS2, HAS3, HASPIN, HAT1, HAUS2, HAUS4, HAUS8, HAX1, HBP1, HBS1L, HCCS, HCCS-DT, HCG27, HCLS1,
HCN3, HCP5, HDAC1, HDAC10, HDAC2, HDAC4, HDAC4-AS1, HDAC5, HDAC6, HDDC3, HDGF, HDHD2, HDHD3, HDHD5, HDHD5-AS1, HEATR1, HEATR3, HEATR5A, HEATR5A-DT, HEATR6, HECA, HECTD1, HECTD3, HEG1, HEIH,
HELB, HELZ, HELZ2, HEMK1, HERC1, HERC3, HERC4, HERPUD1, HERPUD2, HERPUD2-AS1, HES1, HES6, HESX1, HEXA, HEXA-AS1, HEXB, HEXD, HEXIM2, HEYL, HGFAC, HGH1, HGS, HGSNAT, HIF1A, HIF1AN,
HIGD2A, HIKESHI, HIPK3, HIRA, HIST1H3C, HIVEP1, HJV, HK2, HK2-DT, HLA-E, HLCS, HLF, HLTF, HLTF-AS1, HM13, HM13-AS1, HMCES, HMG20B, HMGA1, HMGCL, HMGN1, HMGN3-AS1, HMGN5, HMGXB4, HMOX2,
HMSD, HNF1B, HNRNPA0, HNRNPA1, HNRNPA2B1, HNRNPAB, HNRNPC, HNRNPDL, HNRNPF, HNRNPH1, HNRNPH3, HNRNPK, HNRNPL, HNRNPR, HNRNPU, HNRNPUL2, HNRNPUL2-BSCL2, HOMER2, HOMER3, HOOK2, HPF1, HPS1, HPS3, HPS6, HRH2,
HRK, HROB, HS2ST1, HSCB, HSD11B1, HSD17B1-AS1, HSD17B11, HSD17B12, HSD17B4, HSD17B8, HSDL1, HSDL2, HSF2BP, HSH2D, HSP90AB1, HSPA14, HSPA4, HSPB9, HSPBAP1, HSPD1, HSPE1, HSPE1-MOB4, HSPH1, HTATIP2, HTRA2,
HUS1, HYCC2, HYOU1, IAH1, IARS1, IARS2, IBA57, IBA57-DT, IBTK, ICAM3, ICE1, ICMT, ICMT-DT, ID2, ID2-AS1, ID3, IDH2, IDH3A, IDH3B, IDO1, IDS, IER2, IER3, IER3IP1, IER5,
IER5L, IFFO1, IFI27L2, IFI44L, IFIT1, IFNAR2, IFNG-AS1, IFNGR2, IFRD1, IFT140, IFT22, IFT25, IFT38, IFT46, IFT52, IGDCC4, IGF1R, IGF2BP2, IGF2R, IGFLR1, IGHMBP2, IGLV1-51, IGLV2-14, IGLV3-25, IGLV4-60,
IGSF8, IGSF9B, IK, IKBKB, IKBKB-DT, IKZF1, IKZF3, IKZF4, IL12A, IL15, IL15RA, IL16, IL17RD, IL23A, IL5RA, IL6R, IL6ST, IL6ST-DT, IL7R, ILF2, ILK, ILKAP, ILRUN, ILRUN-AS1, IMMP1L,
IMP3, IMP4, IMPA1, IMPA2, IMPDH2, INCA1, INCENP, ING1, ING3, ING5, INHBA, INIP, INKA2, INKA2-AS1, INO80, INO80B, INO80B-WBP1, INO80C, INPP5B, INPP5D, INPP5E, INPP5K, INSIG1, INSIG1-DT, INSIG2,
INTS1, INTS12, INTS13, INTS14, INTS15, INTS2, INTS3, INTS6, INTS6-AS1, INTS6L, INTS6L-AS1, INTS7, INTS8, INVS, IP6K2, IPMK, IPO11, IPO7, IQCB1, IQCC, IQGAP2, IQGAP3, IQSEC1, IRAG1-AS1, IRAK1,
IRAK2, IRF1, IRF2, IRF2-DT, IRF2BP1, IRF2BPL, IRF4, IRF5, IRF7, IRGQ, IRX5, ISG15, ISG20L2, ISOC1, ISOC2, IST1, ITCH, ITFG1, ITFG2, ITFG2-AS1, ITGA8, ITGAE, ITGAL, ITGB1BP1, ITGB3BP,
ITGB4, ITGB5, ITGB7, ITGB8, ITM2C, ITPA, ITPR1, ITPR1-DT, ITPRIP, IVD, IZUMO4, JADE1, JADE2, JADE3, JAGN1, JAK3, JCHAIN, JMJD1C, JMJD4, JMJD8, JPT1, JPX, JRK, JUNB, JUP,
KANK2, KANSL2, KANSL3, KAT14, KAT2A, KAT6A, KATNB1, KATNBL1, KBTBD11-OT1, KBTBD2, KBTBD4, KCNA2, KCNAB2, KCNB1, KCNG1, KCNH1, KCNH2, KCNJ11, KCNN3, KCNQ1, KCNQ1OT1, KCTD10, KCTD12, KCTD13, KCTD14,
KCTD16, KCTD18, KCTD20, KCTD21, KCTD21-AS1, KCTD3, KCTD6, KCTD8, KCTD9, KDELR1, KDM1A, KDM1B, KDM2A, KDM2B, KDM3A, KDM3B, KDM4A, KDM4B, KDM4D, KDM5A, KDM5C, KDM8, KDSR, KEAP1, KHDRBS3,
KHK, KHNYN, KIAA0319L, KIAA0513, KIAA0586, KIAA1143, KIAA1191, KIAA2013, KICS2, KIDINS220, KIF11, KIF15, KIF16B, KIF1C, KIF20B, KIF22, KIF27, KIF2A, KIF2C, KIF3B, KIF5B, KIFBP, KIZ, KLC1, KLC4,
KLF3, KLF4, KLF7, KLHDC10, KLHDC2, KLHDC3, KLHDC4, KLHDC8B, KLHL11, KLHL17, KLHL21, KLHL25, KLHL26, KLHL27, KLHL29, KLHL36, KLHL42, KLHL6, KLLN, KMT2A, KMT2C, KMT2E, KMT5B, KNSTRN, KNTC1,
KPNA2, KPNB1, KPTN, KRABD2, KRABD5, KRR1, KSR2, KTI12, KXD1, KYAT3, L2HGDH, L3MBTL1, L3MBTL2, LACC1, LACTB, LACTB2, LACTB2-AS1, LAMA5, LAMP1, LAMP2, LANCL1, LAP3, LARGE1, LARP4, LARP4B,
LARS2, LAS1L, LATS1, LAX1, LBHD1, LCA5L, LCDR, LCMT1, LCMT1-AS1, LCOR, LCP1, LCP2, LDAF1, LDB1, LDHA, LDLRAD4, LDLRAP1, LENG8, LENG8-AS1, LENG9, LEO1, LEPR, LEPROT, LEPROTL1, LETM1,
LETM2, LGI4, LHFPL1, LIAS, LIFR, LIFR-AS1, LIG4, LIMD1, LIME1, LIMK2, LIN37, LINC00240, LINC00327, LINC00426, LINC00471, LINC00494, LINC00528, LINC00578, LINC00652, LINC00667, LINC00680, LINC00847, LINC00861, LINC00863, LINC00869,
LINC00886, LINC00896, LINC00933, LINC00937, LINC01018, LINC01128, LINC01134, LINC01140, LINC01159, LINC01258, LINC01278, LINC01315, LINC01366, LINC01399, LINC01409, LINC01484, LINC01547, LINC01569, LINC01619, LINC01686, LINC01697, LINC01852, LINC01890, LINC01962, LINC01970,
LINC02018, LINC02090, LINC02166, LINC02174, LINC02175, LINC02328, LINC02356, LINC02391, LINC02458, LINC02550, LINC02593, LINC02610, LINC02614, LINC02693, LINC02724, LINC02777, LINC02846, LINC02851, LINC02863, LINC02898, LINC02901, LINC03009, LINC03011, LINC03034, LINC03100,
LITAF, LITATS1, LIX1L, LLGL1, LLGL2, LLPH, LMAN2, LMBR1, LMBRD1, LMBRD2, LMF1, LMF2, LMLN, LMNA, LMNB1, LMNB1-DT, LMNB2, LMO4, LMTK2, LNP1, LOC100289230, LOC100505942, LOC100506235, LOC100996437, LOC101927572,
LOC101927702, LOC101927822, LOC101928796, LOC101929270, LOC101929408, LOC101929536, LOC101929566, LOC102723324, LOC105369167, LOC105369728, LOC105370532, LOC105370921, LOC105371083, LOC105371240, LOC105371574, LOC105371734, LOC105372705, LOC105376060, LOC107984643, LOC124900193, LOC124900275, LOC124900339, LOC124900406, LOC124901582, LOC124903629,
LOC124903670, LOC124903852, LOC124904154, LOC124904890, LOC124909376, LOC127814295, LOC389602, LOH12CR2, LONP2, LONRF1, LPCAT1, LPCAT4, LPIN1, LPXN, LRATD2, LRCH3, LRCH4, LRFN4, LRIG1, LRIG2, LRIG2-DT, LRP12, LRP3, LRP4-AS1, LRP8,
LRPAP1, LRPPRC, LRR1, LRRC14, LRRC14B, LRRC20, LRRC23, LRRC27, LRRC34, LRRC37A3, LRRC37A5P, LRRC42, LRRC46, LRRC47, LRRC57, LRRC59, LRRC8D, LRRFIP1, LRRIQ3, LRSAM1, LRWD1, LSG1, LSM10, LSM11, LSM12,
LSM2, LSM4, LSM5, LSM6, LSM7, LSM8, LSP1, LSR, LTA4H, LTBP3, LTN1, LTO1, LTV1, LUC7L, LUC7L2, LUC7L3, LURAP1L, LUZP1, LY9, LYPD6B, LYPLA1, LYPLA2, LYRM9, LYSMD1, LYSMD3,
LYSMD4, LZIC, LZTFL1, LZTR1, LZTS2, LZTS3, MACIR, MACO1, MACROD1, MACROH2A1, MAD1L1, MAD2L1, MAD2L1BP, MADD, MAEA, MAF1, MAFA, MAFG, MAGEH1, MAGT1, MAIP1, MAK16, MAL2, MALAT1, MALSU1,
MALT1, MAML3, MAN1A2, MAN1B1, MAN2B1, MAN2B2, MAN2C1, MANEA, MANEA-DT, MANEAL, MANF, MAOA, MAP1S, MAP2, MAP2K1, MAP2K3, MAP2K4, MAP2K7, MAP3K1, MAP3K11, MAP3K14, MAP3K2, MAP3K2-DT, MAP3K21, MAP3K3,
MAP3K4, MAP4K1, MAP4K3, MAP4K3-DT, MAP7D1, MAPK1, MAPK10, MAPK12, MAPK1IP1L, MAPK6, MAPK6-DT, MAPK8, MAPK8IP3, MAPKAP1, MAPKAPK2, MAPKAPK5, MAPKAPK5-AS1, MAPKBP1, MAPRE2, MARCHF2, MARCHF5, MARCHF6, MARCHF6-DT, MARCHF7, MARCHF9,
MARK2, MARS1, MARVELD1, MARVELD3, MAST2, MAT2B, MATCAP2, MATN1-AS1, MAX, MAZ, MBD1, MBD3, MBD4, MBD6, MBLAC2, MBNL1, MBNL2, MBNL3, MBOAT2, MBP, MBTD1, MBTPS2, MCCC1, MCEE, MCF2L2,
MCFD2, MCL1, MCM10, MCM2, MCM4, MCMBP, MCOLN1, MCPH1, MCPH1-DT, MCRIP2, MCTP2, MCTS1, MCTS2, MCU, MCUB, MCUR1, MDC1, MDH1B, MDM4, ME2, MEA1, MEAF6, MECR, MED1, MED11,
MED12, MED13, MED13L, MED15, MED16, MED17, MED18, MED21, MED22, MED23, MED24, MED26, MED28, MED28-DT, MED29, MED31, MED4, MED6, MED8, MED9, MEF2C, MEF2C-AS1, MEGF10, MEGF9, MEIS1,
MEIS2, MELK, MELTF, MELTF-AS1, MEMO1, MEOX1, MEPCE, MESD, METAP1, Metazoa_SRP, METTL1, METTL13, METTL15, METTL16, METTL17, METTL18, METTL22, METTL25, METTL25B, METTL26, METTL2A, METTL2B, METTL3, METTL4, METTL5,
METTL6, METTL9, MEX3C, MFN1, MFNG, MFSD11, MFSD12, MFSD2A, MFSD8, MGAT1, MGAT2, MGAT3, MGAT4B, MGAT5, MGC16275, MGMT, MGRN1, MHENCR, MIA3, MIAT, MIB1, MICA, MICAL2, MICALL1, MICALL2,
MICB, MICOS10, MICOS10-DT, MICU2, MICU3, MID1IP1, MIDN, MIEN1, MIER1, MIER3, MIF, MIF4GD, MIF4GD-DT, MIGA1, MIIP, MILIP, MINCR, MINDY2, MINDY2-DT, MINPP1, MIPEP, MIPEPP3, MIR1289-1, MIR1302-3, MIR142HG,
MIR153-1, MIR1538, MIR155HG, MIR17HG, MIR191, MIR193BHG, MIR210, MIR210HG, MIR3124, MIR3181, MIR3190, MIR3199-2, MIR320A, MIR3613, MIR3678, MIR3912, MIR425, MIR4437, MIR4449, MIR4453HG, MIR4470, MIR4479, MIR4482, MIR449C, MIR4507,
MIR4515, MIR4536-1, MIR4538, MIR4539, MIR4734, MIR4999, MIR5091, MIR548AW, MIR5695, MIR5696, MIR638, MIR6781, MIR6853, MIR762, MIR7845, MIR9-1HG, MIS12, MISFA, MISO1, MISP3, MITD1, MIX23, MKLN1, MKLN1-AS, MKNK1,
MKNK2, MKRN2, MLH3, MLLT1, MLLT3, MLX, MLXIP, MMD, MMP11, MMP24OS, MMS19, MNAT1, MND1, MNT, MOB3A, MOB4, MOCOS, MOCS2, MOCS2-DT, MOGS, MON1A, MON1B, MON2, MORF4L1, MORF4L2,
MORN1, MORN4, MOSMO, MOSPD1, MOSPD2, MOSPD3, MOXD1, MPDU1, MPDU1-AS1, MPG, MPHOSPH10, MPHOSPH8, MPHOSPH9, MPLKIP, MPND, MPP1, MPPE1, MPRIP, MPST, MPV17, MPV17L2, MRE11, MRFAP1, MRFAP1L1, MRGBP,
MRM2, MRO, MRPL1, MRPL10, MRPL14, MRPL16, MRPL2, MRPL20, MRPL20-AS1, MRPL21, MRPL22, MRPL28, MRPL30, MRPL33, MRPL35, MRPL38, MRPL39, MRPL4, MRPL40, MRPL41, MRPL42, MRPL44, MRPL48, MRPL49, MRPL50,
MRPL51, MRPL52, MRPL53, MRPL54, MRPL57, MRPL9, MRPS10, MRPS15, MRPS16, MRPS17, MRPS18B, MRPS2, MRPS23, MRPS25, MRPS27, MRPS30, MRPS30-DT, MRPS31, MRPS33, MRPS34, MRPS5, MRS2, MRTFA, MSANTD2, MSANTD2-AS1,
MSANTD3, MSC, MSC-AS1, MSH2, MSH3, MSL1, MSL2, MSL3, MSRB1, MSRB2, MSTO1, MT1X, MTA2, MTCH1, MTERF1, MTERF2, MTERF3, MTERF4, MTF1, MTF2, MTFMT, MTFR1, MTFR2, MTG1, MTG2,
MTHFD1, MTHFD1L, MTHFD2, MTHFS, MTIF3, MTLN, MTMR10, MTMR12, MTMR2, MTMR9, MTR, MTRES1, MTREX, MTRF1L, MTRFR, MTTP, MTUS1, MTX2, MUTYH, MVD, MVP, MX1, MXD1, MXD4, MXI1,
MYBBP1A, MYCBP, MYCBP2, MYDGF, MYG1, MYL5, MYL6, MYL6B-AS1, MYLIP, MYLK, MYNN, MYO18A, MYO19, MYO1C, MYO5B, MYO7A, MYO9B, MYOM2, MYSM1, MZB1, MZF1, MZT1, N4BP2, NAA50P2, NAA60,
NAB1, NABP1, NABP2, NACA, NADK, NADK2, NAE1, NAGA, NAGK, NAIF1, NAMPT, NAMPT-AS1, NAP1L4, NAPA, NAPB, NAPEPLD, NAPG, NAPRT, NARS2, NASP, NAT1, NAT10, NATD1, NAV1, NAXE,
NBAS, NBPF1, NBPF11, NBPF14, NBPF25P, NBPF3, NBR1, NCAM2, NCAPD2, NCAPD3, NCAPG, NCAPG2, NCAPH2, NCBP1, NCBP2, NCBP2AS2, NCBP3, NCDN, NCEH1, NCF4, NCK1, NCK1-DT, NCKAP1, NCKAP1L, NCKAP5L,
NCKIPSD, NCOA3, NCOA4, NCOA5, NCOR2, NDC80, NDE1, NDEL1, NDOR1, NDRG3, NDRG4, NDST2, NDUFA10, NDUFA11, NDUFA13, NDUFA2, NDUFA7, NDUFAF1, NDUFAF2, NDUFAF3, NDUFAF5, NDUFAF6, NDUFAF7, NDUFB1, NDUFB10,
NDUFB11, NDUFB2, NDUFB3, NDUFB6, NDUFB7, NDUFB9, NDUFC1, NDUFS3, NDUFS4, NDUFS7, NDUFV1, NDUFV1-DT, NDUFV2, NDUFV2-AS1, NDUFV3, NEAT1, NECAB3, NECAP1, NECTIN1, NEIL2, NEIL3, NEK10, NEK11, NEK4, NEK7,
NEK9, NELFB, NELFCD, NELFE, NEMP2, NEMP2-DT, NENF, NEO1, NES, NET1, NEU1, NEURL2, NEURL4, NF2, NFAT5, NFATC3, NFATC4, NFE2L2, NFE2L3, NFIA, NFIC, NFKB1, NFKB2, NFKBIA, NFKBID,
NFKBIL1, NFKBIZ, NFRKB, NFS1, NFX1, NFYB, NFYC, NGDN, NGRN, NHEJ1, NHERF1, NHLRC2, NHLRC4, NHP2, NIBAN3, NICN1, NIFK, NIN, NINJ2-AS1, NIP7, NIPAL3, NIPBL, NIPSNAP1, NIPSNAP2, NIT1,
NIT2, NKAIN4, NKAP, NKAPD1, NKIRAS1, NKIRAS2, NKTR, NLE1, NLRP1, NLRX1, NMB, NMD3, NME2, NME4, NME6, NMNAT1, NMRAL1, NMT1, NNT, NOA1, NOAZFP, NOB1, NOC2L, NOC4L, NOL11,
NOL12, NOL3, NOL9, NOM1, NOP16, NOP2, NOP53, NOP56, NOP9, NOS3, NOSIP, NOXA1, NPAT, NPC1, NPEPPS, NPHP1, NPHP3, NPHP3-AS1, NPLOC4, NPM1, NPM3, NPRL3, NPTN, NPW, NQO2,
NQO2-AS1, NR1H2, NR1H3, NR2C2, NR2C2AP, NR2F2, NR3C1, NR3C2, NR4A2, NRARP, NRBF2, NRDC, NRIP1, NRROS, NRSN2-AS1, NRXN2, NSA2, NSD1, NSD2, NSDHL, NSFL1C, NSL1, NSMAF, NSMCE1, NSMCE1-DT,
NSMCE2, NSMCE3, NSRP1, NSUN2, NSUN4, NSUN5, NSUN6, NT5C, NT5C2, NT5C3B, NT5DC3, NT5E, NT5M, NTMT1, NTRK1, NUAK2, NUB1, NUCB2, NUCLEOLIN, NUDC, NUDCD3, NUDT1, NUDT16-DT, NUDT16L1, NUDT16L2P,
NUDT18, NUDT21, NUDT22, NUDT4, NUDT8, NUF2, NUFIP2, NUP133, NUP155, NUP160, NUP205, NUP210, NUP214, NUP43, NUP50, NUP50-DT, NUP85, NUP98, NUS1, NUSAP1, NUTM2A-AS1, NVL, NXF1, NYAP1, OAZ3,
OCEL1, OCIAD2, OCRL, ODAD1, ODAD3, ODAD4, ODC1, OGDH, OGFOD1, OGFOD2, OGFOD3, OIP5, OIP5-AS1, OLMALINC, OPA1, OPLAH, OPN3, OPTN, ORAI3, ORC5, ORC6, ORMDL3, OS9, OSBPL7, OSBPL9,
OSCP1, OSER1, OSER1-DT, OSGIN2, OST4, OSTM1, OTUB1, OTUB2, OTUD1, OTUD7B, OXLD1, OXR1, P2RX4, P3H1, P4HB, P4HTM, PABIR1, PABIR2, PABPC1, PABPC4, PABPN1, PACRGL, PACSIN1, PACSIN2, PADI2,
PAF1, PAFAH1B2, PAFAH2, PAICS, PAIP1, PAIP2, PAIP2B, PAK1, PAK1IP1, PAK2, PAK4, PAK5, PALM, PALS2, PANK3, PAPOLG, PAQR3, PAQR4, PARG, PARK7, PARL, PARM1, PARN, PARP10, PARP16,
PARS2, PARVB, PASK, PATJ, PATL1, PATL1-DT, PATL2, PATZ1, PAWR, PAXBP1-AS1, PAXIP1, PAXIP1-DT, PBRM1, PBX2, PBX3, PCBD2, PCBP1-AS1, PCBP2, PCCA, PCCB, PCDH10, PCDH10-DT, PCDH9, PCDHGA12, PCGF1,
PCGF5, PCLAF, PCMT1, PCMTD2, PCNA, PCNP, PCNX2, PCNX3, PCP4, PCSK7, PCYT1A, PDCD1, PDCD10, PDCD2, PDCD5, PDCD6, PDCD6IP, PDCD7, PDCL, PDE3B, PDE4A, PDE6D, PDF, PDHA1, PDHX,
PDIA3, PDIA4, PDIA5, PDIA6, PDIK1L, PDK2, PDP2, PDPK1, PDRG1, PDXDC1, PDXDC2P, PDXDC2P-NPIPB14P, PDZD8, PEA15, PEBP1, PECAM1, PEG10, PELI1, PEMT, PEPD, PET117, PEX11B, PEX11G, PEX19, PEX3,
PEX5, PEX6, PFAS, PFDN2, PFKFB2, PFKFB3, PFKFB4, PFKL, PFKM, PFN4, PGAM5, PGAP2, PGBD1, PGBD3P4, PGBD4, PGGHG, PGM1, PGRMC1, PGRMC2, PGS1, PHAF1, PHAX, PHB1, PHB2, PHC2,
PHC3, PHETA1, PHF11, PHF14, PHF19, PHF2, PHF20L1, PHF21A, PHF23, PHF3, PHKB, PHLDA2, PHLPP2, PHOSPHO2, PHPT1, PHRF1, PHYH, PI4K2B, PI4KA, PIAS3, PIBF1, PICK1, PIDD1, PIERCE1, PIF1
